# mir-467

Organism: Rattus norvegicus
Source: miEAA, miRBase Family precursor

microRNAs (6):
rno-mir-466b-1 rno-mir-466b-2 rno-mir-466b-3 rno-mir-466b-4 rno-mir-466c rno-mir-466d
